# Phacomatosis fourth

Organism: Homo sapiens
Source: Enrichr library Rare Diseases AutoRIF Gene Lists
Set type: genes associated with a disease
Resource: https://amp.pharm.mssm.edu/geneshot/

Genes (41):
- RAP1B (RAP1B, member of RAS oncogene family)
- NF1 (neurofibromin 1)
- CD4 (CD4 molecule)
- BRCA2 (BRCA2 DNA repair associated)
- MALL (mal, T cell differentiation protein like)
- TP53 (tumor protein p53)
- TSC2 (TSC complex subunit 2)
- BRCA1 (BRCA1 DNA repair associated)
- REN (renin)
- PTGS2 (prostaglandin-endoperoxide synthase 2)
- MEN1 (menin 1)
- CPE (carboxypeptidase E)
- CD34 (CD34 molecule)
- SDHB (succinate dehydrogenase complex iron sulfur subunit B)
- PMP22 (peripheral myelin protein 22)
- SDHD (succinate dehydrogenase complex subunit D)
- MUC6 (mucin 6, oligomeric mucus/gel-forming (gene/pseudogene))
- ITCH (itchy E3 ubiquitin protein ligase)
- ATM (ATM serine/threonine kinase)
- TSC1 (TSC complex subunit 1)
- PKD2 (polycystin 2, transient receptor potential cation channel)
- ANG (angiogenin)
- CD47 (CD47 molecule)
- ZIC1 (Zic family zinc finger 1)
- RET (ret proto-oncogene)
- NF2 (NF2, moesin-ezrin-radixin like (MERLIN) tumor suppressor)
- MTOR (mechanistic target of rapamycin kinase)
- MLH1 (mutL homolog 1)
- HP (haptoglobin)
- VHL (von Hippel-Lindau tumor suppressor)
- MSH2 (mutS homolog 2)
- STAM (signal transducing adaptor molecule)
- STAT3 (signal transducer and activator of transcription 3)
- MAL (mal, T cell differentiation protein (MAL blood group))
- PMS2 (PMS1 homolog 2, mismatch repair system component)
- CCS (copper chaperone for superoxide dismutase)
- CD200 (CD200 molecule)
- MSH6 (mutS homolog 6)
- PKD1 (polycystin 1, transient receptor potential channel interacting)
- CAST (calpastatin)
- IGF1 (insulin like growth factor 1)
